Gene set: asthma.
Species: Homo sapiens
Database: Harmonizome dataset GAD Gene-Disease Associations
Description: A chronic respiratory disease manifested as difficulty breathing due to the narrowing of bronchial passageways.. Tendency of the smooth muscle of the tracheobronchial tree to contract more intensely in response to a given stimulus than it does in the response seen in normal individuals. This condition is present in virtually all symptomatic patients with asthma. The most prominent manifestation of this smooth muscle contraction is a decrease in airway caliber that can be readily measured in the pulmonary function laboratory.|A form of bronchial disorder with three distinct components: airway hyper-responsiveness (RESPIRATORY HYPERSENSITIVITY), airway INFLAMMATION, and intermittent AIRWAY OBSTRUCTION. It is characterized by spasmodic contraction of airway smooth muscle, WHEEZING, and dyspnea (DYSPNEA, PAROXYSMAL).|A bronchial disease that is characterized by chronic inflammation and narrowing of the airways, which is caused by a combination of environmental and genetic factors resulting in recurring periods of wheezing (a whistling sound while breathing), chest tightness, shortness of breath, mucus production and coughing. The symptoms appear due to a variety of triggers such as allergens, irritants, respiratory infections, weather changes, excercise, stress, reflux disease, medications, foods and emotional anxiety. (Experimental Factor Ontology, EFO_0000270)
Set type: disease
Association: gene-disease associations curated from genetic association studies
Measurement: genetic association by data aggregation from genome-wide association and other genetic association studies

Genes (1):
- IL18 (interleukin 18)
